Relations of Homo sapiens TTI2 in MSigDB transcription factor motif sets, through Pathway Commons

TTI2 has its expression controlled by ELK1; POU2F1.